# NU-DUL-1

Organism: Homo sapiens
Source: Harmonizome dataset Sanger Dependency Map Cancer Cell Line Proteomics
Set type: cell line
Association: gene-cell line associations by differential expression of genes across cell lines
Measurement: protein expression by mass spectrometry

cell line derived from B-Cell Non-Hodgkin's Lymphoma Metastasis (Cell Model Passports, SIDM00443)

Higher abundance (98):
ABI1 ACTR3 AP1AR AP3B1 ARHGAP17 ARHGEF7 ARPC2 ARSB ASMTL BARHL1 BCL7A BECN1 BLNK CACNA2D1 CAMK2B CAMK2D CCS CD38 COMMD3 CSK CUTC CYBB DCK DDX17 DDX19A
DHFR DOK3 EIF4A3 ELF1 ELP2 FAIM FTSJ1 GGA2 GNL3L GPN3 GTF2B HCFC1 HMGN3-AS1 HPRT1 ID3 IFI16 IKZF2 JMY LOC101927523 LONP2 LYN MAX MED30 MEF2D MLLT11
MSH3 MTMR1 MYO18A NFKB1 NFKB2 NGLY1 NSMCE4A OSTF1 PDCD4 PFAS POU2F1 PPIL3 PPM1F PSME2 RAP1GDS1 RASAL1 RAVER1 RCSD1 RFX5 RFXAP RP2 RTTN SHOC2 SMARCD2 SMC6
SNAPIN SOX6 SSBP2 STK26 STRBP SUPT4H1 SUPT6H SWAP70 SYK TBCA TCF3 TIFA TIPRL TMA16 TOP2B TPP2 UBL5 USP11 VRK3 WASF2 WDR4 WFIKKN2 ZNF22

Lower abundance (97):
- CPD (carboxypeptidase D)
- AFG2A (AAA ATPase AFG2A)
- ARL2 (ARF like GTPase 2)
- RHOB (ras homolog family member B)
- RXRB (retinoid X receptor beta)
- SUOX (sulfite oxidase)
- MRPL47 (mitochondrial ribosomal protein L47)
- KNSTRN (kinetochore localized astrin (SPAG5) binding protein)
- TIMM44 (translocase of inner mitochondrial membrane 44)
- MINPP1 (multiple inositol-polyphosphate phosphatase 1)
- DENND5B (DENN domain containing 5B)
- SYNJ2BP (synaptojanin 2 binding protein)
- RAB2A (RAB2A, member RAS oncogene family)
- MRPL41 (mitochondrial ribosomal protein L41)
- RPN2 (ribophorin II)
- GPAA1 (glycosylphosphatidylinositol anchor attachment 1)
- RAB1A (RAB1A, member RAS oncogene family)
- UQCC2 (ubiquinol-cytochrome c reductase complex assembly factor 2)
- FAM20B (FAM20B glycosaminoglycan xylosylkinase)
- GADD45GIP1 (GADD45G interacting protein 1)
- FANCA (FA complementation group A)
- DAPK3 (death associated protein kinase 3)
- NFXL1 (nuclear transcription factor, X-box binding like 1)
- COX20 (cytochrome c oxidase assembly factor COX20)
- CISD2 (CDGSH iron sulfur domain 2)
- RTN4 (reticulon 4)
- MRPL28 (mitochondrial ribosomal protein L28)
- PALS1 (protein associated with LIN7 1, MAGUK p55 family member)
- NEU1 (neuraminidase 1)
- MRPL27 (mitochondrial ribosomal protein L27)
- CORO1B (coronin 1B)
- WDFY1 (WD repeat and FYVE domain containing 1)
- EI24 (EI24 autophagy associated transmembrane protein)
- LOC105376613 (uncharacterized LOC105376613)
- CENPU (centromere protein U)
- SSR3 (signal sequence receptor subunit 3)
- ATL2 (atlastin GTPase 2)
- TACO1 (translational activator of cytochrome c oxidase I)
- HRAS (HRas proto-oncogene, GTPase)
- ANKS1A (ankyrin repeat and sterile alpha motif domain containing 1A)
- SVIP (small VCP interacting protein)
- MRPL54 (mitochondrial ribosomal protein L54)
- RPN1 (ribophorin I)
- DNAJB4 (DnaJ heat shock protein family (Hsp40) member B4)
- ENG (endoglin)
- D2HGDH (D-2-hydroxyglutarate dehydrogenase)
- MRPL51 (mitochondrial ribosomal protein L51)
- MRPL45 (mitochondrial ribosomal protein L45)
- MRPS21 (mitochondrial ribosomal protein S21)
- TGOLN2 (trans-golgi network protein 2)
- NUDT8 (nudix hydrolase 8)
- ANKLE2 (ankyrin repeat and LEM domain containing 2)
- LMNA (lamin A/C)
- FAR1 (fatty acyl-CoA reductase 1)
- SERPINH1 (serpin family H member 1)
- TTI1 (TELO2 interacting protein 1)
- PIGT (phosphatidylinositol glycan anchor biosynthesis class T)
- CMC1 (C-X9-C motif containing 1)
- SORBS3 (sorbin and SH3 domain containing 3)
- MRPL13 (mitochondrial ribosomal protein L13)
- LOC105376559
- MRPL11 (mitochondrial ribosomal protein L11)
- PDZK1IP1 (PDZK1 interacting protein 1)
- PICALM (phosphatidylinositol binding clathrin assembly protein)
- MRPL24 (mitochondrial ribosomal protein L24)
- LOC105372503 (uncharacterized LOC105372503)
- MRPL37 (mitochondrial ribosomal protein L37)
- MRPS30 (mitochondrial ribosomal protein S30)
- NDC1 (NDC1 transmembrane nucleoporin)
- AUP1 (AUP1 lipid droplet regulating VLDL assembly factor)
- GNB4 (G protein subunit beta 4)
- MYO1B (myosin IB)
- PXDN (peroxidasin)
- MRPL18 (mitochondrial ribosomal protein L18)
- EMC1 (ER membrane protein complex subunit 1)
- LRRFIP2 (LRR binding FLII interacting protein 2)
- NDUFA7 (NADH:ubiquinone oxidoreductase subunit A7)
- NDUFC2 (NADH:ubiquinone oxidoreductase subunit C2)
- CUL5 (cullin 5)
- ATL3 (atlastin GTPase 3)
- LEMD2 (LEM domain nuclear envelope protein 2)
- MRPL32 (mitochondrial ribosomal protein L32)
- CCSER1 (coiled-coil serine rich protein 1)
- AMMECR1 (AMMECR nuclear protein 1)
- SDF2 (stromal cell derived factor 2)
- SEL1L (SEL1L adaptor subunit of SYVN1 ubiquitin ligase)
- ARSA (arylsulfatase A)
- YIPF5 (Yip1 domain family member 5)
- TSPYL1 (TSPY like 1)
- GOLIM4 (golgi integral membrane protein 4)
- AASTH16
- DHCR24 (24-dehydrocholesterol reductase)
- MRPS18A (mitochondrial ribosomal protein S18A)
- DHODH (dihydroorotate dehydrogenase (quinone))
- NPTN (neuroplastin)
- SERPINB6 (serpin family B member 6)
- DDOST (dolichyl-diphosphooligosaccharide--protein glycosyltransferase non-catalytic subunit)

Link: https://cellmodelpassports.sanger.ac.uk/passports/SIDM00443
